Relations of Homo sapiens CIAO2A in curated interaction databases, through Pathway Commons

CIAO2A interacts with AAAS (BioGRID) [PMID 33961781]; ABCD1 (BioGRID) [PMID 33961781]; ABCF3 (BioGRID) [PMID 33961781]; ACAA2 (BioGRID) [PMID 24981860]; AGTRAP (BioGRID) [PMID 21516116]; ANAPC5 (BioGRID) [PMID 33961781]; ANAPC7 (BioGRID) [PMID 33961781]; ANKHD1 (BioGRID) [PMID 33961781]; ANKLE2 (BioGRID) [PMID 33961781]; ANKS1A (BioGRID) [PMID 33961781]; AP1G2 (BioGRID) [PMID 33961781]; APAF1 (BioGRID) [PMID 33961781]; APOA2 (IntAct/BioGRID) [PMID 32296183]; ARAP3 (BioGRID) [PMID 33961781]; ARHGEF2 (BioGRID) [PMID 33961781]; ARHGEF4 (BioGRID) [PMID 33961781]; ASCC3 (BioGRID) [PMID 33961781]; BRAT1 (BioGRID) [PMID 33961781]; CCP110 (BioGRID) [PMID 33961781]; CDK1 (BioGRID) [PMID 24981860, 33961781]; CDK11B (BioGRID) [PMID 33961781]; CDK6 (BioGRID) [PMID 33961781]; CDKAL1 (BioGRID) [PMID 33961781]; CHUK (BioGRID) [PMID 33961781]; CIAO1 (IntAct/BioGRID/HPRD) [PMID 16189514, 23891004, 24981860, 25416956, 26344197, 32222833 and 2 more].
CIAO2A interacts with CIAO2B (BioGRID) [PMID 24981860]; CIAO3 (IntAct/BioGRID) [PMID 23891004, 32222833, 33961781]; CLCN3 (BioGRID) [PMID 33961781]; CMTM6 (IntAct/BioGRID) [PMID 32296183]; CNP (BioGRID) [PMID 33961781]; CREB3L1 (IntAct/BioGRID) [PMID 32296183]; DDX56 (BioGRID) [PMID 24981860]; DERL1 (IntAct/BioGRID) [PMID 32296183]; DGAT2L6 (IntAct/BioGRID) [PMID 32296183]; DHX32 (BioGRID) [PMID 33961781]; DIS3 (BioGRID) [PMID 33961781]; DNAAF5 (BioGRID) [PMID 33961781]; DNAJB6 (BioGRID) [PMID 23891004]; DNMBP (BioGRID) [PMID 33961781]; DOCK7 (BioGRID) [PMID 33961781]; DYNC2I2 (BioGRID) [PMID 33961781]; EBAG9 (IntAct/BioGRID) [PMID 32296183]; EIF2AK2 (BioGRID) [PMID 33961781]; ERF (BioGRID) [PMID 33961781]; ERGIC3 (IntAct/BioGRID) [PMID 32296183]; ETV3 (BioGRID) [PMID 33961781]; FBXL6 (BioGRID) [PMID 33961781]; FCSK (BioGRID) [PMID 33961781]; FKBP7 (IntAct/BioGRID) [PMID 32296183]; FKBP8 (BioGRID) [PMID 33961781].
CIAO2A interacts with FOXK2 (BioGRID) [PMID 33961781]; FRMD5 (BioGRID) [PMID 33961781]; GAK (BioGRID) [PMID 33961781]; GCN1 (BioGRID) [PMID 33961781]; GEMIN5 (BioGRID) [PMID 33961781]; GIGYF2 (BioGRID) [PMID 33961781]; GIT1 (BioGRID) [PMID 33961781]; GJA8 (IntAct/BioGRID) [PMID 32296183]; GOLGA2 (BioGRID) [PMID 33961781]; GOPC (BioGRID) [PMID 33961781]; GPAT2 (BioGRID) [PMID 33961781]; GSC2 (IntAct/BioGRID) [PMID 32296183]; GTF2H2 (BioGRID) [PMID 33961781]; HAUS6 (BioGRID) [PMID 33961781]; HDLBP (BioGRID) [PMID 33961781]; HELZ (BioGRID) [PMID 33961781]; HNF4A (BIND) [PMID 14988562]; HSD17B14 (BioGRID) [PMID 33961781]; IFT122 (BioGRID) [PMID 33961781]; IFT140 (BioGRID) [PMID 33961781]; INTS14 (BioGRID) [PMID 33961781]; IQGAP3 (BioGRID) [PMID 33961781]; IQSEC2 (BioGRID) [PMID 33961781]; IREB2 (BioGRID) [PMID 23891004, 33393230, 33961781]; KCNIP1 (IntAct/BioGRID) [PMID 32296183].
CIAO2A interacts with LIME1 (IntAct/BioGRID) [PMID 32296183]; MAN1B1 (BioGRID) [PMID 33961781]; MAP7 (BioGRID) [PMID 33961781]; MAP7D1 (BioGRID) [PMID 33961781]; MAPK8 (BioGRID) [PMID 33961781]; MCM3AP (BioGRID) [PMID 33961781]; MEST (IntAct/BioGRID) [PMID 32296183]; MISP (BioGRID) [PMID 33961781]; MLF2 (BioGRID) [PMID 23891004]; MMS19 (BioGRID) [PMID 24981860]; MOB3C (BioGRID) [PMID 37536630]; MROH1 (BioGRID) [PMID 33961781]; MTUS1 (BioGRID) [PMID 33961781]; MYH11 (BioGRID) [PMID 23891004]; MYO1D (BioGRID) [PMID 33961781]; MYO9B (BioGRID) [PMID 33961781]; N4BP2L2 (BioGRID) [PMID 33961781]; NAB2 (BioGRID) [PMID 33961781]; NEIL2 (BioGRID) [PMID 33961781]; NEK9 (BioGRID) [PMID 33961781]; NLRP2 (BioGRID) [PMID 33961781]; NR1D1 (BioGRID) [PMID 33961781]; ODAD2 (BioGRID) [PMID 33961781]; OSBPL8 (BioGRID) [PMID 33961781]; PAFAH1B1 (BioGRID) [PMID 24981860].
CIAO2A interacts with PAPOLG (BioGRID) [PMID 33961781]; PDXDC1 (BioGRID) [PMID 33961781]; PEX1 (BioGRID) [PMID 33961781]; PEX6 (BioGRID) [PMID 33961781]; PKMYT1 (BioGRID) [PMID 33961781]; PLA2G6 (BioGRID) [PMID 33961781]; PLCD3 (BioGRID) [PMID 33961781]; PLP2 (IntAct/BioGRID) [PMID 32296183]; PLPP6 (IntAct/BioGRID) [PMID 32296183]; PLPPR2 (IntAct/BioGRID) [PMID 32296183]; PNPLA2 (BioGRID) [PMID 33961781]; POLD1 (BioGRID) [PMID 33961781]; POLE (BioGRID) [PMID 23891004, 33961781]; POM121C (BioGRID) [PMID 33961781]; PPIL2 (BioGRID) [PMID 33961781]; PPIP5K1 (BioGRID) [PMID 33961781]; PPP2R1B (BioGRID) [PMID 33961781]; PRAF2 (IntAct/BioGRID) [PMID 32296183]; PRPS2 (BioGRID) [PMID 23891004]; PTBP3 (BioGRID) [PMID 33961781]; PTPN1 (BioGRID) [PMID 33961781]; PYCR3 (BioGRID) [PMID 33961781]; RAD17 (BioGRID) [PMID 33961781]; RGL3 (BioGRID) [PMID 33961781]; RGPD5 (BioGRID) [PMID 33961781].
CIAO2A interacts with RGPD6 (BioGRID) [PMID 33961781]; RHBDD2 (IntAct/BioGRID) [PMID 32296183]; RHPN2 (BioGRID) [PMID 33961781]; RICTOR (BioGRID) [PMID 33961781]; RNF31 (BioGRID) [PMID 33961781]; RPS6KA4 (BioGRID) [PMID 33961781]; RPS6KA5 (BioGRID) [PMID 33961781]; RSAD2 (BioGRID) [PMID 28615450]; RTEL1 (BioGRID) [PMID 33961781]; SAMD1 (BioGRID) [PMID 33961781]; SELENOO (BioGRID) [PMID 33961781]; SETD4 (IntAct/BioGRID) [PMID 32296183]; SIN3A (IntAct/BioGRID) [PMID 32296183]; SNX27 (BioGRID) [PMID 34315543]; SNX3 (BioGRID) [PMID 33961781]; SREBF2 (BioGRID) [PMID 33961781]; TAF6L (BioGRID) [PMID 33961781]; TANGO6 (BioGRID) [PMID 33961781]; TBC1D2B (BioGRID) [PMID 33961781]; TCF7L2 (BioGRID) [PMID 33961781]; TDRD3 (BioGRID) [PMID 23891004]; TELO2 (BioGRID) [PMID 33961781]; THUMPD3 (BioGRID) [PMID 33961781]; TMED8 (IntAct/BioGRID) [PMID 32296183]; TNFRSF10D (IntAct/BioGRID) [PMID 32296183].
CIAO2A interacts with TNS4 (BioGRID) [PMID 33961781]; TONSL (BioGRID) [PMID 33961781]; TOP3B (BioGRID) [PMID 23891004, 33961781]; TRABD (BioGRID) [PMID 33961781]; TSC2 (BioGRID) [PMID 33961781]; TUBA1A (BioGRID) [PMID 33961781]; TUBA1C (BioGRID) [PMID 33961781]; TUBB (BioGRID) [PMID 33961781]; TUBB3 (BioGRID) [PMID 33961781]; TYW1 (BioGRID) [PMID 33961781]; UBXN6 (BioGRID) [PMID 33961781]; UCKL1 (BioGRID) [PMID 33961781]; UQCRFS1 (BioGRID) [PMID 24981860]; VAMP3 (IntAct/BioGRID) [PMID 32296183]; VCPIP1 (BioGRID) [PMID 33961781]; VPS16 (BioGRID) [PMID 33961781]; VPS18 (BioGRID) [PMID 33961781]; VPS33A (BioGRID) [PMID 33961781]; VPS41 (BioGRID) [PMID 33961781]; WDR11 (BioGRID) [PMID 33961781]; WDR6 (BioGRID) [PMID 33961781]; YTHDF1 (BioGRID) [PMID 33961781]; ZNHIT6 (BioGRID) [PMID 33961781].
CIAO2A is affected by tetra-mu3-sulfido-tetrairon (IntAct) [PMID 14681455, 32222833].
CIAO2A is in a complex with CIAO1 (IntAct) [PMID 14681455, 32222833]; CIAO3 (IntAct) [PMID 14681455, 32222833].